Organism: Canis lupus familiaris
Source: Gene Ontology annotations
Aspect: cellular component
Evidence codes: IEA electronic annotation

Genes annotated directly: located in, IEA (4):
PHC1, RING1, RNF2, SUZ12

GO term: sex chromatin
Chromatin that is part of a sex chromosome.
Identifier: GO:0001739
Parent terms: is a heterochromatin; part of sex chromosome
